Disease: hydrocephalus
Species: Rattus norvegicus
Database: Alliance of Genome Resources disease annotations
Description: A cerebral degeneration characterized by an abnormal accumulation of cerebrospinal fluid in the ventricles of the brain, leading to progressive enlargement of the head.
Identifier: DOID:10908
Synonyms: aqueductal stenoses; aqueductal stenosis; cerebral ventriculomegalies; Cerebral Ventriculomegaly; fetal cerebral ventriculomegalies; fetal cerebral ventriculomegaly
Parent terms: is a cerebral degeneration
Child terms with annotated genes: hydrolethalus syndrome (2); Cole-Carpenter syndrome (2); congenital hydrocephalus (5); Clark-Baraitser syndrome (1); ventriculomegaly - cystic kidney disease (1); X-linked VACTERL association (1); chondrodysplasia with platyspondyly, distinctive brachydactyly, hydrocephaly, and microphthalmia (1); obstructive hydrocephalus (1); normal pressure hydrocephalus (3); communicating hydrocephalus (5); Dandy-Walker syndrome (9)
Evidence codes: IAGP association of genotype and phenotype; IEA electronic annotation; IEP expression pattern; IMP mutant phenotype

Associated genes (30):
- Celsr2 (cadherin, EGF LAG seven-pass G-type receptor 2): implicated via orthology, IEA based on Celsr2 (Mmu)
- Smarcc1 (SWI/SNF related BAF chromatin remodeling complex subunit C1): implicated via orthology, IEA based on SMARCC1 (Hsa)
- Pomk (protein-O-mannose kinase): implicated via orthology, IEA based on Pomk (Mmu)
- Nme5 (NME/NM23 family member 5): implicated via orthology, IEA based on Nme5 (Mmu)
- E2f5 (E2F transcription factor 5): implicated via orthology, IEA based on E2f5 (Mmu)
- Kif27 (kinesin family member 27): implicated via orthology, IEA based on Kif27 (Mmu)
- Itgb1 (integrin subunit beta 1): implicated, IMP PMID:19726708
- Bok (BCL2 family apoptosis regulator BOK): marker, IEP PMID:15964663
- Stk36 (serine/threonine kinase 36): implicated via orthology, IEA based on Stk36 (Mmu)
- Tmem67 (transmembrane protein 67): implicated, IAGP PMID:30705305; IAGP PMID:15052665; IAGP (Tmem67<wpk>) PMID:15052665; 1 more
- Ulk4 (unc-51 like kinase 4): implicated via orthology, IEA based on Ulk4 (Mmu)
- Sox3 (SRY-box transcription factor 3): implicated via orthology, IEA based on Sox3 (Mmu)
- Ccdc85c (coiled-coil domain containing 85C): implicated, IMP PMID:31341137; IMP (Ccdc85c<em1Kyo>) PMID:31341137 | implicated via orthology, IEA based on Ccdc85c (Mmu)
- Ak7 (adenylate kinase 7): implicated via orthology, IEA based on Ak7 (Mmu)
- Mboat7 (membrane bound acylglycerophosphatidylinositol O-acyltransferase MBOAT7): implicated via orthology, IEA based on Mboat7 (Mmu)
- Aqp1 (aquaporin 1): marker, IEP PMID:21135737
- Hspd1 (heat shock protein family D (Hsp60) member 1): marker, IEP PMID:15964663
- Trim71 (tripartite motif containing 71): implicated via orthology, IEA based on Trim71 (Mmu)
- Nme7 (NME/NM23 family member 7): implicated via orthology, IEA based on Nme7 (Mmu)
- Dpcd (deleted in primary ciliary dyskinesia): implicated via orthology, IEA based on Dpcd (Mmu)
- Hydin (Hydin, axonemal central pair apparatus protein): implicated via orthology, IEA based on Hydin (Mmu)
- Ntf3 (neurotrophin 3): marker via orthology, IEA based on NTF3 (Hsa)
- Hmgb1 (high mobility group box 1): marker, IEP PMID:22116431
- Add1 (adducin 1): implicated via orthology, IEA based on Add1 (Mmu)
- Aqp4 (aquaporin 4): marker, IEP PMID:21135737
- Bcan (brevican): marker via orthology, IEA based on BCAN (Hsa)
- Ppara (peroxisome proliferator activated receptor alpha): marker, IEP PMID:15964663
- Ak8 (adenylate kinase 8): implicated via orthology, IEA based on Ak8 (Mmu)
- Ccdc39 (coiled-coil domain 39 molecular ruler complex subunit): implicated, IMP PMID:31771992; IMP (Ccdc39<em1Jgn>) PMID:31771992 | implicated via orthology, IEA based on Ccdc39 (Mmu)
- L1cam (L1 cell adhesion molecule): marker via orthology, IEA based on L1CAM (Hsa)

Further genes annotated to more specific terms (24):
Ak9, Ap1s2, Ccdc22, Ccdc88c, Cfap43, Crb2, Cwh43, Dpysl5, Hdac6, Hyls1, Kif7, Mpdz, Myo9a, Nphp3, P4hb, Sec24d, Trip12, Vps35l, Washc5, Wdr81, Zfp423, Zic1, Zic3, Zic4
